Human adenovirus 2: curated Gene Ontology annotations
Source: UniProt-GOA
Evidence codes: EXP inferred from experiment; IDA direct assay; IMP mutant phenotype; IPI physical interaction; ISS sequence or structural similarity; TAS traceable author statement

ATP binding (molecular function, GO:0005524)
- IVa2 (Packaging protein 1): enables, IDA PMID:18667504

DNA binding (molecular function, GO:0003677)
- DBP (DNA-binding protein): enables, IDA PMID:9135160
- IVa2: enables, IDA PMID:22884292

DNA polymerase activity (molecular function, GO:0034061)
- POL (DNA polymerase): enables, EXP PMID:6540263

DNA-directed DNA polymerase activity (molecular function, GO:0003887)
- POL: enables, IDA PMID:6540263

cysteine-type peptidase activity (molecular function, GO:0008234)
- L3 (Protease): enables, IDA PMID:12758141

metal ion binding (molecular function, GO:0046872)
- P03254 (Early E1A protein): enables, EXP (has input ChEBI:29105) PMID:27490777

protein binding (molecular function, GO:0005515)
- E1B (E1B protein, small T-antigen): enables, IPI with UniProtKB:Q9UER7 PMID:14557665; enables, IPI with UniProtKB:O60238 PMID:10381623; enables, IPI with UniProtKB:O60238 PMID:9973195
- P03254: enables, IPI with UniProtKB:P06400 PMID:23783631; enables, IPI with UniProtKB:P45481 PMID:23783631
- P68978 (Early E3 18.5 kDa glycoprotein): enables, IPI with UniProtKB:Q96WV5 PMID:23481256

single-stranded DNA binding (molecular function, GO:0003697)
- DBP: enables, IDA PMID:9545375

ubiquitin-like ligase-substrate adaptor activity (molecular function, GO:1990756)
- E1B: enables, ISS

DNA replication (biological process, GO:0006260)
- DBP: involved in, IDA PMID:9545375

DNA-templated viral transcription (biological process, GO:0039695)
- P03254: involved in, IDA PMID:6723627

nuclear capsid assembly (biological process, GO:0039708)
- L3: involved in, IDA PMID:14633984
- IVa2: involved in, IDA PMID:17804492
- L4 (Shutoff protein): involved in, IDA PMID:17804492

symbiont-mediated activation of host apoptosis (biological process, GO:0052151)
- P03254: involved in, EXP PMID:16037790

symbiont-mediated perturbation of host ubiquitin-like protein modification (biological process, GO:0039648)
- E1B: involved in, ISS

symbiont-mediated suppression of host apoptosis (biological process, GO:0033668)
- E1B: involved in, IDA PMID:10381623; involved in, TAS PMID:7954800

symbiont-mediated suppression of host cGAS-STING signal transduction (biological process, GO:0141074)
- P03254: involved in, EXP PMID:26405230

symbiont-mediated suppression of host translation initiation (biological process, GO:0039606)
- L4: involved in, EXP PMID:15220445

uncoating of virus (biological process, GO:0019061)
- IX (Hexon-interlacing protein IX): involved in, IDA PMID:21925109

viral DNA genome packaging (biological process, GO:0019073)
- L1 (Pre-hexon-linking protein IIIa): involved in, IMP PMID:16439552
- IVa2: involved in, IMP PMID:21450831

viral DNA genome packaging via site-specific sequence recognition (biological process, GO:0098035)
- IVa2: involved in, IDA PMID:17229683

viral DNA genome replication (biological process, GO:0039693)
- DBP: involved in, IDA PMID:9545375

viral DNA strand displacement replication (biological process, GO:0039687)
- POL: involved in, IDA PMID:12134025
- PTP (Preterminal protein): involved in, IDA PMID:1291241

viral release from host cell by cytolysis (biological process, GO:0044659)
- P24935 (Adenovirus death protein): involved in, IDA PMID:8642656

viral translational shunt (biological process, GO:0039704)
- L4: involved in, IDA PMID:15827182

host cell cytoplasm (cellular component, GO:0030430)
- E1B: located in, EXP PMID:10211970; is active in, ISS
- P03239 (Early 4 ORF6 protein): located in, EXP PMID:10233919; located in, EXP PMID:10211970

host cell endoplasmic reticulum (cellular component, GO:0044165)
- E1B: located in, IDA in interaction with taxon 9606 PMID:10381623; located in, IDA in interaction with taxon 9606 PMID:7954800

host cell nuclear envelope (cellular component, GO:0044199)
- E1B: located in, IDA in interaction with taxon 9606 PMID:7954800; located in, IDA in interaction with taxon 9606 PMID:10381623

host cell nucleolus (cellular component, GO:0044196)
- L2 (Core-capsid bridging protein): located in, IDA PMID:9680130

host cell nucleus (cellular component, GO:0042025)
- L1: located in, IDA PMID:1527852; located in, ISS
- E1B: located in, IDA PMID:10211970
- L2: located in, IDA PMID:9680130
- P03239: located in, EXP PMID:10211970; located in, EXP PMID:10233919
- P03254: located in, ISS
- L4: located in, EXP PMID:22944109
- PTP: located in, IDA PMID:3203379

nuclear viral factory (cellular component, GO:0039715)
- DBP: located in, IDA PMID:26608315
